# TCMDC-123762

Organism: Homo sapiens
Source: DGIdb

Targets (5):
- BAZ2B (bromodomain adjacent to zinc finger domain 2B): DTC
- CBX1 (chromobox 1): DTC
- EHMT2 (euchromatic histone lysine methyltransferase 2): DTC
- KCNH2 (potassium voltage-gated channel subfamily H member 2): DTC
- KDM4A (lysine demethylase 4A): DTC
